Phenotype: abnormal Golgi cis cisterna morphology
Species: Mus musculus
Database: Mouse Genome Informatics, Mammalian Phenotype annotations of single-gene genotypes
Description: any structural anomaly of the Golgi cisterna closest to the endoplasmic reticulum (ER), the first processing compartment through which proteins pass after export from the ER
Identifier: MP:0030954
Synonyms: abnormal Golgi cis cistern morphology
Parent terms: is a abnormal Golgi cisterna morphology

Genes whose perturbation gives this phenotype (1):
- Gorasp1 (golgi reassembly stacking protein 1): Gorasp1<tm1a(KOMP)Catr>/Gorasp1<tm1a(KOMP)Catr> PMID:24795147
